ZNF749 (zinc finger protein 749)
Homo sapiens, ChEA3 tissue library, ovary

Content: genes co-expressed with the factor in samples of this tissue

Co-expressed genes (300):
AKAP4 OR9Q2 ZNF969P ACSM6 CCT6A2P ADAT1 ZNF671 GPATCH1 CD1A RP11-597A11.4 RP11-486G15.1 ZC3H12B OTOR AC156455.2 ZNF233 OR14A16 KNTC1 RP11-12A20.10 CTD-2528L19.4 RP11-616K22.1 OPN1MW2 PCLO OPN1LW NAT10 PDK3
DDX59 RP11-480I12.9 IL7 TMC7 ZNF135 HS6ST2 NPM1P38 ZNF584 KRT18P29 SPATA31G1 SFTPA2 RP13-130D24.1 GJA9 NT5C1B RP11-154D6.2 RP11-386I23.1 GOLGA1 RP11-537I16.2 INTS6P1 PTPN2P1 HSP90AB2P TMEM117 RP11-1094M14.7 STARD8 MAP1LC3B2
THAP12P7 AC002543.2 LYSMD1 LIPF RP11-203L2.3 KCNA1 GLULP4 CATSPER3 PPIL3 CTRC CTD-2026D20.3 RP11-561N12.8 PNKDP1 FBXO24 RP11-123J14.4 TPM3P6 CTB-75G16.1 EEF1GP6 AC105339.1 AC018804.6 KB-1396H2.2 OR4A45P RPS4XP19 RP11-452D2.1 DPY19L1P2
KCNMB3 AF186192.5 AL772307.1 CHRNA5 CTB-162E12.1 GLUD1P2 TTLL6 MANSC4 MTND6P18 RP11-532L16.1 NSMCE4A AF196972.4 KCTD9P2 RP1-128M12.3 DNM1P34 POM121L10P ANAPC15 VENTXP4 RAB40A FRMPD3 RP11-831F12.3 USP17L24 USP17L25 USP17L26 JKAMPP1
PRELID1P2 IGLV3-32 AC000078.5 AC064850.4 SAMD15 RP5-875O13.7 RP11-536C10.12 YAP1P1 MTERF2 ZNF547 RP3-467N11.2 MLLT3 AKR1B1P1 YBX1P1 HNRNPA1P21 TCP10L2 ETFBKMT RP11-420J11.1 RP3-323K23.3 RP11-667K14.8 RPL15P3 RPL21P44 MTND6P19 RP11-428P16.3 YBX2P1
KRT8P49 RPL7P12 SETBP1 FBXL8 UBE2D1 RP9 RP11-617J18.1 CTD-2561J22.2 KCNAB1 CFAP45 HDAC1P2 DNAJC19P9 NADK2 DNAJC28 HMGB3P14 RP11-34P1.1 RP11-54I5.1 AC110299.5 RP11-468E2.6 RTL5 RPS10P16 AC097711.1 GCOM1 UNGP1 OR10T1P
GAPT OR10G7 ZDHHC8BP PPIAP7 RP11-378I6.2 AC078899.3 KCNJ14 EMSY ALMS1P1 RP5-837I24.1 RP11-131J4.12 MPHOSPH9 NYAP2 RP11-575G13.2 DECR1 UGT1A13P RP11-713C19.2 RP11-510I6.2 PSG3 OR10V3P AC026271.5 AC090453.1 RP11-338N12.1 CHCHD4P3 AICDA
NCAPGP2 RP11-885B4.2 RP11-359H3.1 IDNK MCHR2 RP11-728C8.1 CTC-232H10.1 RP11-21I4.2 RP11-126F18.2 RP11-347C18.4 CROCCP3 OR5AC4P OR4Q1P OR2H5P PKDREJ GAL3ST2 TAAR4P RPL36AP21 RP1-290I10.2 EIF4BP9 TBCK RP11-123C21.3 ASS1P2 AC025263.3 ELOCP2
RP5-1025A1.2 IGHV3-57 AC092570.1 ZNF750 RP4-792G4.3 PTP4A1P6 MYO5BP1 SLC25A48 SPATA31H1 AC012493.1 SSX4 SSX4B ANXA13 RP1-276J11.3 C22orf46P TRIM45 EZHIP RP11-395G17.1 OSBPL9P2 RP11-175P19.2 MRPS35P3 RP11-244K5.6 SUCLA2P3 GPR157 IGHV3OR16-6
CAPNS2 FBXO36P1 RPS7P9 RBPJL FOSL1P1 KCNAB3 RP11-745I13.1 ZNF551 OR4A1P GCM1 SHC4 SHOX CLXN AC009474.1 BTNL8 CEP126 CLEC4D RP11-267M23.6 GALNT7 RP1-278E11.3 LCTL MEGF11 GTF2IP1 RP11-235P11.1 ST13P3
CSNK1A1 RP11-123M21.2 ZNF385D RP11-284B18.3 SEZ6L VIRMA GS1-164F24.1 CCNI2 PFN1P1 NGLY1 SLC71A3P MPIG6B BX842568.2 RP11-552F3.12 AC103563.7 CH17-64J14.4 FTLP6 ZNF225 RP11-392E22.9 DSG4 RASGRP3 ABCB10P3 SUDS3P1 AP3S2 VPS26AP1
PXT1 RP11-445O16.2 CCT3 RP11-248J23.7 TMOD4 CPXCR1 USP17L7 OR7E2P ELF5 OR51R1P PCDHGA9 RP11-402K9.1 AP002962.1 NBPF2P RPL5P20 ITPRIPL1 ZNF90P1 GMFG SERBP1P1 PKD2L2 RIPPLY3 RP11-249L21.4 CTD-3092A11.1 OR10J6P HDAC8
